Organism: Homo sapiens
Source: DSigDB
Evidence: PubChem bioassay activity

Targets (2):
- EHMT2 (euchromatic histone lysine methyltransferase 2): Potency 0.2378 uM; Potency 0.2818 uM; Potency 0.3162 uM
- GFER (growth factor, augmenter of liver regeneration)

Compound: 3,4-Dihydroxyphenylacetic acid
